WICH complex
Bos taurus, Gene Ontology annotations

An ISWI complex that contains an ATPase subunit of the ISWI family (specifically SNF2H in mammals, which contain two ISWI homologs) and WSTF (Williams Syndrome Transcription Factor). WICH plays roles in regulation of RNAP I and III transcription and in DNA replication and repair.

Identifier: GO:0090535
Parent terms: is a ISWI-type complex
Aspect: cellular component
Evidence codes: IBA biological aspect of ancestor; IEA electronic annotation

Genes annotated directly (2):
- SMARCA5 (SWI/SNF related, matrix associated, actin dependent regulator of chromatin, subfamily a, member 5): part of, IEA
- BAZ1B (bromodomain adjacent to zinc finger domain 1B): part of, IEA; IBA
